Organism: Gallus gallus
Source: Gene Ontology annotations
Aspect: biological process
Evidence codes: IEA electronic annotation

Genes annotated directly (1):
- ANKRD27 (ankyrin repeat domain 27): involved in, IEA

GO term: negative regulation of SNARE complex assembly
Any process that decreases the frequency, rate or extent of assembly of the SNARE complex. The SNARE complex is a protein complex involved in membrane fusion; a stable ternary complex consisting of a four-helix bundle, usually formed from one R-SNARE and three Q-SNAREs with an ionic layer sandwiched between hydrophobic layers.
Identifier: GO:0035544
Parent terms: is a negative regulation of protein-containing complex assembly; is a negative regulation of vesicle fusion; is a regulation of SNARE complex assembly
Regulates: negatively regulates SNARE complex assembly
